Organism: Homo sapiens
Source: miEAA, NPInter mature

microRNAs (2):
- hsa-miR-16-1-3p
- hsa-miR-10b-3p

microRNA set: ORAI2
